GO term: exomer complex
Species: Candida albicans SC5314
Database: Gene Ontology annotations
Description: A protein complex that acts as a selective cargo adaptor mediating the selective transport of specific membrane proteins from the trans-Golgi network (TGN) to the plasma membrane.
Identifier: GO:0034044
Parent terms: is a protein-containing complex; part of Golgi apparatus; part of trans-Golgi network transport vesicle
Aspect: cellular component
Evidence codes: IBA biological aspect of ancestor

Genes annotated directly (3):
- CHS6 (Chs6p): part of, IBA
- BUD7 (exomer complex subunit): part of, IBA
- CHS5 (Chs5p): part of, IBA
